# MP_ABSENT_OVARIAN_FOLLICLES

Organism: Mus musculus
Source: MSigDB 2026.2.Mm, Mammalian Phenotype Ontology

absence of the sac-like structure in the ovary which surrounds an ovum

Members (45):
Ankrd31, Atm, Brca2, Cbfa2t2, Cdk2, Cyp19a1, Dazl, Dmc1, Faap100, Fancc, Fshr, Kash5, Kiss1r, Kit, Kitl, Lhx8, Mad2l2, Mcph1, Meioc, Msh5, Nbn, Pcsk6, Pcyt1b, Prdm9, Psmc3ip,
Pth2, Rad21l, Rec8, Sohlh1, Sohlh2, Spata22, Sun1, Swsap1, Syce1, Sycp1, Taf4b, Terb1, Terb2, Tex12, Tial1, Tmco1, Trip13, Ythdc2, Zglp1, Zswim7

Exact source: MP:0002777
